PMC5458280 F3
Homo sapiens, Enrichr library PFOCR Pathways 2023

Study: PMC5458280
Set type: genes read from a pathway figure of a published paper
Resource: https://pfocr.wikipathways.org/

Genes (29):
SRI, CD22, IL7, CD9, CD33, CD44, IL3, IL6, CD59, TPO, CD7, LORICRIN, CD2, IL11, CD34, CD19, CD36, ELL, TNF, AR, EPO, EPOR, CD4, CD59B, CD37,
CD38, CD24, IL4, CD14
